Organism: Homo sapiens
Source: CellMarker 2.0
Tissue: Peritoneal fluid
Condition: normal

Marker genes (1):
- CD27 (CD27 molecule): experiment (PMID 31907005)

Cell type: Naive B cell, Peritoneal fluid
Cell Ontology: CL:0000788
Papers: Mass cytometry analysis reveals a distinct immune environment in peritoneal fluid in endometriosis: a characterisation study. BMC medicine 2020 (PMID 31907005)
